Organism: Homo sapiens
Source: Rat Genome Database disease ontology annotations
Evidence codes: EXP inferred from experiment; HEP high-throughput expression pattern; IAGP association of genotype and phenotype; IDA direct assay; IEP expression pattern; IGI genetic interaction; ISO sequence orthology

Genes annotated directly (110):
- ABCB1 (ATP binding cassette subfamily B member 1): treatment, IAGP PMID:26067842
- ADA (adenosine deaminase): IEP PMID:12194640; IEP PMID:19460251; IEP PMID:2212911
- ADA2 (adenosine deaminase 2): IEP PMID:19460251
- ADIPOQ (adiponectin, C1Q and collagen domain containing): IEP PMID:22022605
- AKT1 (AKT serine/threonine kinase 1): susceptibility, IAGP PMID:20141546
- ALOX5 (arachidonate 5-lipoxygenase): susceptibility, IAGP PMID:18174194
- ASAP1 (ArfGAP with SH3 domain, ankyrin repeat and PH domain 1): EXP from CTD PMID:25774636
- ATF3 (activating transcription factor 3): IEP PMID:20856677
- BATF2 (basic leucine zipper ATF-like transcription factor 2): disease progression, HEP PMID:29764370
- C3 (complement C3): IEP PMID:19472039
- CCL1 (C-C motif chemokine ligand 1): ISO PMID:18703681 | susceptibility, IAGP PMID:19057661
- CCL19 (C-C motif chemokine ligand 19): ISO PMID:19933855
- CCL2 (C-C motif chemokine ligand 2): EXP from CTD PMID:16352737 | susceptibility, IAGP PMID:20111728
- CCL5 (C-C motif chemokine ligand 5): IEP PMID:15128813 | susceptibility, IAGP PMID:19335954
- CCR2 (C-C motif chemokine receptor 2): disease progression, ISO PMID:11438742
- CCR5 (C-C motif chemokine receptor 5): IEP PMID:16379602
- CD14 (CD14 molecule): IEP PMID:18008256 | susceptibility, IAGP PMID:18008256
- CD163 (CD163 molecule): IEP PMID:27685837 | exacerbates, IEP PMID:27684274
- CD1D (CD1d molecule): susceptibility, IAGP PMID:30972222
- CD209 (CD209 molecule): EXP from CTD PMID:16379498 | susceptibility, IAGP PMID:19126442; IAGP PMID:24874302
- CD274 (CD274 molecule): IEP PMID:23661793
- CD36 (CD36 molecule (CD36 blood group)): susceptibility, IAGP PMID:28693442
- CD40LG (CD40 ligand): sexual dimorphism, IAGP PMID:26043172; IGI PMID:26043172
- CD86 (CD86 molecule): IEP PMID:17713660
- CHIT1 (chitinase 1): IDA PMID:22956876 | treatment, IEP PMID:22563552
- CLEC4M (C-type lectin domain family 4 member M): ISO PMID:17224292; ISO PMID:19770268 | susceptibility, IAGP PMID:24874302
- CRP (C-reactive protein): IEP PMID:21197091 | severity, IEP PMID:21219690
- CXCL10 (C-X-C motif chemokine ligand 10): treatment, IEP PMID:29843631
- CXCL2 (C-X-C motif chemokine ligand 2): disease progression, ISO PMID:20454613
- CXCL5 (C-X-C motif chemokine ligand 5): susceptibility, ISO PMID:16790804
- CXCL6 (C-X-C motif chemokine ligand 6): susceptibility, ISO PMID:16790804
- CXCL8 (C-X-C motif chemokine ligand 8): IEP PMID:16001981 | exacerbates, HEP PMID:27434276
- CYP27B1 (cytochrome P450 family 27 subfamily B member 1): sexual dimorphism, IAGP PMID:38876405 | susceptibility, IAGP PMID:38876405
- DDIT3 (DNA damage inducible transcript 3): IEP PMID:20856677
- DUSP14 (dual specificity phosphatase 14): onset, IAGP PMID:26938665
- EGFR (epidermal growth factor receptor): disease progression, IAGP PMID:22173705; IAGP PMID:29621876
- EREG (epiregulin): susceptibility, IAGP PMID:30634928
- FCGR1A (Fc gamma receptor Ia): IEP PMID:26025597; IEP PMID:30970080 | disease progression, HEP PMID:29764370
- FOXP3 (forkhead box P3): susceptibility, IAGP PMID:29020928
- GBE1 (1,4-alpha-glucan branching enzyme 1): IAGP PMID:28355295
- GBP5 (guanylate binding protein 5): IEP PMID:26025597
- GSTM1 (glutathione S-transferase mu 1): susceptibility, IAGP PMID:20297661
- GSTT1 (glutathione S-transferase theta 1): susceptibility, IAGP PMID:20297661
- GZMA (granzyme A): IEP PMID:26025597
- HAVCR2 (hepatitis A virus cellular receptor 2): IEP PMID:21382414
- HLA-DPB1 (major histocompatibility complex, class II, DP beta 1): IAGP PMID:18652916
- HLA-DQB1 (major histocompatibility complex, class II, DQ beta 1): IAGP PMID:28612994 | disease progression, IAGP PMID:19230186 | susceptibility, IAGP PMID:24024195
- HLA-DRB1 (major histocompatibility complex, class II, DR beta 1): IAGP PMID:28612994 | susceptibility, IAGP PMID:24024195
- IDO1 (indoleamine 2,3-dioxygenase 1): treatment, IEP PMID:32369456
- IFNG (interferon gamma): susceptibility, IAGP PMID:39260130
- IFNGR1 (interferon gamma receptor 1): IAGP PMID:17392024 | susceptibility, IGI PMID:19575238
- IFNGR2 (interferon gamma receptor 2): onset, IAGP PMID:22057826
- IL12RB1 (interleukin 12 receptor subunit beta 1): IAGP PMID:15243935
- IL13 (interleukin 13): IEP PMID:10608794
- IL15 (interleukin 15): IEP PMID:11742275
- IL17A (interleukin 17A): IAGP PMID:26345782 | treatment, IAGP PMID:36483566
- IL17F (interleukin 17F): IAGP PMID:23219503; IAGP PMID:26045845; IAGP PMID:26345782 | treatment, IAGP PMID:36483566
- IL18 (interleukin 18): IEP PMID:15955140
- IL1A (interleukin 1 alpha): ISO PMID:9176116
- IL1B (interleukin 1 beta): severity, IEP PMID:10543265; IEP PMID:10631206 | susceptibility, IAGP PMID:16634865
- IL1RN (interleukin 1 receptor antagonist): IDA PMID:14619382; IEP PMID:10543265 | severity, IEP PMID:10631206
- IL23A (interleukin 23 subunit alpha): ISO PMID:11801672; ISO PMID:16002675; ISO PMID:20624887; 1 more
- IL23R (interleukin 23 receptor): IAGP PMID:36483566
- IL27 (interleukin 27): IAGP PMID:30948177 | exacerbates, IAGP PMID:31949807
- IL27RA (interleukin 27 receptor subunit alpha): ISO PMID:15749890
- IL32 (interleukin 32): treatment, IEP PMID:31378983
- IL33 (interleukin 33): ISO PMID:28128217
- IL33R (interleukin 33 receptor): ISO PMID:28128217
- IL4 (interleukin 4): severity, ISO PMID:20832364
- IL4R (interleukin 4 receptor): IEP PMID:21251883
- IL6 (interleukin 6): IEP PMID:20624776
- IL6R (interleukin 6 receptor): IEP PMID:20019339
- IRAK1 (interleukin 1 receptor associated kinase 1): IAGP PMID:26043172 | sexual dimorphism, IGI PMID:26043172
- IRF1 (interferon regulatory factor 1): ISO PMID:11083808
- ITIH4 (inter-alpha-trypsin inhibitor heavy chain 4): IEP PMID:29636444
- JUN (Jun proto-oncogene, AP-1 transcription factor subunit): IDA PMID:19737230
- KIR3DS1 (killer cell immunoglobulin like receptor, three Ig domains and short cytoplasmic tail 1): susceptibility, IAGP PMID:22653583
- LCN2 (lipocalin 2): disease progression, ISO PMID:30534124 | exacerbates, ISO PMID:19050270
- LTA (lymphotoxin alpha): susceptibility, IAGP PMID:20180006
- MARCO (macrophage receptor with collagenous structure): susceptibility, IAGP PMID:23617307; IAGP PMID:27853145; IAGP PMID:28693442
- MBL2 (mannose binding lectin 2): IAGP PMID:19199550
- MIF (macrophage migration inhibitory factor): susceptibility, IAGP PMID:20439102
- MIR30A (microRNA 30a): disease progression, IEP PMID:25866116
- MMP3 (matrix metallopeptidase 3): EXP from CTD PMID:24890593
- MMP7 (matrix metallopeptidase 7): EXP from CTD PMID:24890593
- MMP8 (matrix metallopeptidase 8): EXP from CTD PMID:24890593
- MMP9 (matrix metallopeptidase 9): ISO PMID:16982845
- NAT2 (N-acetyltransferase 2): susceptibility, IAGP PMID:20297661
- NFKBIA (NFKB inhibitor alpha): IEP PMID:9379002
- NOD2 (nucleotide binding oligomerization domain containing 2): susceptibility, IAGP PMID:18419343
- NOS2 (nitric oxide synthase 2): IEP PMID:39046034; IGI PMID:19575238 | susceptibility, IAGP PMID:19575238
- PDCD1 (programmed cell death 1): IEP PMID:23661793 | treatment, IEP PMID:23661793
- PDCD1LG2 (programmed cell death 1 ligand 2): IEP PMID:23661793
- PLAUR (plasminogen activator, urokinase receptor): severity, IEP PMID:18359089
- PTGDR2 (prostaglandin D2 receptor 2): IEP PMID:37460564
- PTPN22 (protein tyrosine phosphatase non-receptor type 22): IAGP PMID:19563523
- SFTPA1 (surfactant protein A1): susceptibility, IAGP PMID:12476938; IAGP PMID:16292672
- SLC11A1 (solute carrier family 11 member 1): IAGP PMID:21169917 | susceptibility, IAGP PMID:24024195
- TAP1 (transporter 1, ATP binding cassette subfamily B member): IAGP PMID:21843574
- TAP2 (transporter 2, ATP binding cassette subfamily B member): susceptibility, IAGP PMID:9062973
- TLR1 (toll like receptor 1): IEP PMID:16493059 | susceptibility, IAGP PMID:37051380
- TLR10 (toll like receptor 10): susceptibility, IAGP PMID:37051380
- TLR2 (toll like receptor 2): IAGP PMID:20113509; IAGP PMID:38706548; IEP PMID:19552525 | onset, IAGP PMID:30529560 | susceptibility, IAGP PMID:19723394; IAGP PMID:20298136; IAGP PMID:25928077; 1 more
- TLR4 (toll like receptor 4): IEP PMID:18008256 | severity, IAGP PMID:20403143 | susceptibility, IAGP PMID:25928077; IAGP PMID:37051380; IGI PMID:19575238
- TLR6 (toll like receptor 6): susceptibility, IAGP PMID:37051380
- TLR8 (toll like receptor 8): IAGP PMID:25572425; IAGP PMID:38398882 | sexual dimorphism, IAGP PMID:18927625; IAGP PMID:21846947; IAGP PMID:36672948; 2 more | susceptibility, IAGP PMID:25928077; IAGP PMID:37051380; IAGP PMID:39260130
- TLR9 (toll like receptor 9): IAGP PMID:19771452 | sexual dimorphism, IAGP PMID:30529560 | susceptibility, IAGP PMID:37051380
- TNF (tumor necrosis factor): ISO PMID:9176116 | disease progression, IDA PMID:18212516 | susceptibility, IAGP PMID:20650298
- TREM1 (triggering receptor expressed on myeloid cells 1): disease progression, IEP PMID:29844416
- VDR (vitamin D receptor): IAGP PMID:15295697; IAGP PMID:18231846; IAGP PMID:38398882 | sexual dimorphism, IAGP PMID:38706548 | susceptibility, IAGP PMID:17236578; IAGP PMID:18397302; IAGP PMID:20231985; 1 more

Shown not to apply (6):
- CYBA (cytochrome b-245 alpha chain): no association, IAGP PMID:16608528
- CYP27B1 : no association, IAGP PMID:33882819
- IFNGR2 : no association, IAGP PMID:25815589
- IL12RB1 : no association, IAGP PMID:17392024
- IL17A : no association, IAGP PMID:26045845; IAGP PMID:34958532
- IL17F : no association, IAGP PMID:23219503; IAGP PMID:26045845; IAGP PMID:34958532

Further genes annotated to more specific terms (1):
STING1

Disease: pulmonary tuberculosis
A tuberculosis that is a contagious disease located in lungs. The infection has symptom fever, has symptom cough, has symptom difficulty in breathing, has symptom inflammatory infiltrations, has symptom formation of tubercles, has symptom caseation, has symptom pleural effusion, and has symptom fibrosis.
Identifier: DOID:2957
Synonyms: Pulmonary Consumption; pulmonary consumptions; Pulmonary Phthises; Pulmonary Phthisis; pulmonary tuberculoses
Parent terms: is a tuberculosis; is a lung disease; is a Respiratory Tract Infections
Child terms with annotated genes: Silicotuberculosis (1)
